Organism: Macaca mulatta
Source: Gene Ontology annotations
Aspect: molecular function
Evidence codes: IEA electronic annotation; ISS sequence or structural similarity

Genes annotated directly (3):
- ANXA13 (annexin A13): enables, IEA
- PLTP (phospholipid transfer protein): enables, IEA
- SFTPD (surfactant protein D): enables, IEA; ISS

Further genes annotated to more specific terms (10):
- RPE65 (retinoid isomerohydrolase RPE65)
- UCP1 (uncoupling protein 1)
- MME (membrane metalloendopeptidase)
- SPATA18 (spermatogenesis associated 18)
- GSDMD (gasdermin D)
- ATP8B1 (ATPase phospholipid transporting 8B1)
- PLEKHN1 (pleckstrin homology domain containing N1)
- STOML2 (stomatin like 2)
- GSDME (gasdermin E)
- OPA1 (OPA1 mitochondrial dynamin like GTPase)

GO term: phosphatidylglycerol binding
Binding to phosphatidylglycerol.
Identifier: GO:1901611
Parent terms: is a phospholipid binding; is a anion binding
Child terms with annotated genes: cardiolipin binding (10)
